lymphoma cell line
Homo sapiens, Harmonizome dataset TISSUES Text-mining Tissue Protein Expression Evidence Scores

Lymphoma means any neoplastic disorder of the lymphoid tissue. (BRENDA Tissue and Enzyme Source Ontology, BTO_0000104)

Set type: tissue
Association: protein-tissue associations from automated text-mining of biomedical literature
Measurement: association by text-mining

Genes (1644):
IL2 CNTN5 MAPRE1 TNF IFNA1 CASP3 FCGR1A CD4 MAPRE2 ICAM1 CLIP1 BCL2L1 ANXA5 ITGAM PARP1 IL1B JUN CASP8 BAX VCAM1 ALK CSF2 NFKBIA CD40 TP53
CD22 CD19 IL1A BCR BCL2 THY1 CDKN1A AKT1 LYN MYC TNFSF10 CADM1 NCAM1 XIAP CASP9 DCTN1 HLA-B SELE IL4 KAT5 IL6 ITGAL PLA2G1B TGFB1 REL
FN1 PLAU PLA2G4A NPM1 SYK FASLG TFRC FOS SRC GNG8 NOB1 B2M PLG ITGA4 ERVW-1 C5AR1 STAT1 LYAR CDK2 FCER2 LCK COLQ TNFRSF1A CD40LG HLA-A
CD79A CXCL8 HDAC9 CR2 HSPA4 PDLIM7 TOP1 CARD17P IFNA2 PRF1 FADD CDKN1B MMP9 CD58 MAPK8 PTPN11 CD44 BIRC5 ASRGL1 BCL2L11 CD34 STAT3 IGHV3-30 CCND1 AICDA
AIFM1 DIABLO CCR5 PRL IL2RA LDB3 IRF1 TF CAT IFNB1 CD86 BCL6 CD59 STAT6 CEP97 ACOT1 TMEM132D FGR CD55 CEBPE PTPN12 TNFSF8 CR1 PTPRD LPO
BTK CD5 CLASP2 APC RARA CD79B H3-7 SPTB H3-3B H3-3A BIRC2 CD37 CTSG STAT2 CD14 PTPN3 PLCG1 CDK4 VIL1 CD80 IFNAR2 CCL2 SOD2 LSP1 CD38
IL10 RELB NR3C1 SMPD2 EGR1 DHFR CHMP2A CENPH ALB F3 CD81 MMP10 CSF1R TRAC DECR1 TLR4 TYMS HRAS CDK1 PLAUR PTGS2 KIF18B PLA2G6 RELA IFNG
ABCB1 ITGA5 BIRC3 B3GAT1 CD74 CIITA TK1 MTOR LYZ PAX5 FYN JAK1 CD69 IL9 CDK6 JAK2 CDKN2A NFKBIB GSTA2 ELANE TAT CCND3 CXCL9 GSTA1 LGALS7
GSTA3 GSTA4 CD33 FCGR2A CHMP5 TXN HCK CFI ITGB2 GZMB DPH7 FUT4 PTPA LTA ASCC2 BSG ICAM3 CDA SLAIN2 SEBOX JAK3 TNFSF13B C1QBP CASP2 ASNS
MAPK14 CD8B CD209 TIMP1 DCK CD36 IRF2 ODC1 FCGR2B IL3 SERPINB2 CD7 RBPJ ZBTB16 PLA2G2A HSP90AA1 GRB2 APAF1 IL5 TRAF3 H2AC20 CBL H2AC18 H2AC19 SPN
ATM FUT7 ACTG1 IL1RN SP1 HDAC6 HLA-E SCARB2 TRAF5 MMP1 NFAT5 CACNA2D4 CCL3 GAPDH MNDA CENPC FMN1 TYK2 TNFRSF8 CASP7 ACTB YY1 ETS1 CALM3 IFNA4
CALM2 GLB1 CALM1 ANXA1 RNASEH2A CD46 SCARB1 BCL7A MTUS2 HDAC1 SERPINB1 CCND2 CLASP1 CXCL12 PRKDC VAV1 CALR ZCCHC7 REV3L BECN1 MACF1 TRAF1 CD3D ICAM2 MGAT5
RAC1 MTAP RB1 KLRK1 CD68 CCNB1 XRCC4 HLA-DRB1 CTSB EIF4E PTPN6 PPARG TUBA1A ZNF75CP ZHX2 MMP2 HSPA9 MYB CD9 COA8 CD2 DHDH IFNAR1 HPRT1 PLCG2
MS4A1 CREB1 MAP4 RAC3 TRIM22 CFH TSPO BLNK PML SELP C1R MAPK3 INS BACH2 MPO ZNF75A JUND WT1 AMER2 CSF3R ACP3 TNFRSF1B CCL13 IQGAP1 CCNA1
DDX6 INSR IRF7 RPS6KB1 PDE4A CENPU DNTT IGLV7-43 FPR1 ATR AURKB SELL HSPD1 HLA-G CFLAR CD48 MIDEAS TGFB2 PTPRO NUP88 SRGN CKLF CSN1S1 CD276 GABARAP
STK16 CHEK1 ADAM17 PLSCR1 ENO1 SPI1 CASP6 PRAME ATL2 CHKA HLA-C VEGFA SRSF1 TYMP NUGGC BLK PCLAF HDAC3 CCR1 PTEN NOTCH1 PXN IL18 JADE3 TERT
ADCY2 PRLR TMEM11 CD93 PRTN3 EFHD2 TLR2 MXI1 C3AR1 MDM2 CTLA4 ADA CCNT1 MS4A7 COPS5 PTPRC DEK CTRL IKBKB GALK1 VDR POLM IFNA17 MNT C1S
CFP DUT SDC1 KAT2B HMGB1 CEBPB GNA15 TOP3A LGALS3 ADSS2 LAMP1 IFNA8 GAS2 GNA11 PIMREG STIM1 CD70 CKAP5 AHR FAM120C FLT1 EZH2 CRKL SOCS3 DNMT3B
PCNA DNMT1 CLEC12A PLK1 RNF7 MYO18A IL6R ULBP1 IGH IRF4 ALOX5 SELPLG H2AX HIF1A CCR8 CCR7 XBP1 CENPV GLIS2 CRIPT ANPEP TREM1 PNPLA2 TNFRSF10B NDRG2
C3 FUT9 DAP POLDIP3 KLRA1P HSPA8 LCP2 RGMA JUNB LARP1B PIGO DNAH8 XRCC6 CHL1 IL15 CCDC112 DOK2 MMP12 HDAC2 TPP2 NUCLEOLIN LGALS1 CD72 RCC1 TCF3
SMPD1 ENGASE WARS1 TRADD GZMA IFNGR1 CDC42 PLA2G5 IFNA21 B3GNT5 HDAC8 PLA2G10 EFEMP1 UNG RFXANK KHDRBS1 IFI16 M6PR BCL2A1 GPC5 MRC1 IFNA7 LTF LAMP2 TLR9
FANCD2 CD247 PTPN13 MAPK9 DIAPH2 MBTPS1 TNFSF15 TNFSF9 CTSD MCRIP2 CXCL10 PPP1CA CDC25C HYLS1 GPX1 BCL11A RAB8A IGHG4 IPO4 CCL17 FES IL1R1 ISG15 MGAM GFI1
CTSS GPR65 MORC4 FTH1 KMT2A HMOX1 DNASE1L3 KLRD1 IMPDH1 GC TOP2B PLAT CD53 POU2AF1 ANXA2 GATA3 MAF LY96 STX1B ST6GAL1 CXCR4 CXCL6 TRBV23-1 GPX4 BCL3
RNASEL KIF4A STMN1 PAX2 RIT1 CKB MAP2 CPA6 MISP KIF17 DNMT3A MAPRE3 ABL1 RAC2 GPX5 RARS1 GNG10 PICALM APOB SIRT1 CPB1 FLT3 ERV3-1 RNASE1 ARGLU1
BCL7C TIMP2 DDIT4L AGBL2 CENPT DIS3L CCR2 ZNF45 ITGAD NCF2 FCGR1CP NELFCD NT5E ALPG MLLT10 ALPL ALPP FUT3 NXF1 CDC25B CCL3L1 CST7 EGR2 RAG2 SGO2
IGF1 F2R PTAFR MYD88 MYBL1 MSH2 PTPRCAP IFT122 IL13 PPP1R14A CDC37 PGM3 XPO1 CCL5 CTSC MGMT DDIT4 NUP214 CD82 DDX56 BUB1B MICA PPEF1 EIF4EBP1 SLC11A1
NOS2 PMAIP1 RPL34 HSPA5 MRAP EIF4EBP2 FTL FGFR1 SKP2 ATAD3B APOE IFNA10 RAD18 SKAP1 IL7 FCGR3A ANOS1 NPRL3 FAU CD200R1 HADHA H1-5 NFKB2 PIGA RUNX1
NBPF10 IDH2 NDRG1 BCL11B MAPT CD27 A4GALT GTF2B TGM1 TLR3 ITPR1 YBX1 DNASE1 PEF1 FCRLA PCIF1 HRH2 SPHK1 PCSK9 GUSB ZCRB1 GRWD1 OAS1 PPP1CC RECQL4
KRAS PLK3 GASK1B CCR3 NR0B2 CXCR2 CSNK1G3 STX1A CD63 TSG101 FUT6 DFFA PKN1 PPP3CA CLEC4M PSMC6 IFITM1 PTS P4HB LTC4S SERPINA4 DPAGT1 PRDM1 MYEOV RAB5B
NEU2 CNTN2 IRF9 TNFAIP3 DPP4 FEM1A MEIS1 CDC25A MIR17 MAP2K4 DYNC1I2 SNRPB2 ESR1 INPP5D RAD50 SRP19 ESYT1 CD6 PRAM1 B3GNT4 LRP12 AHCY MS4A4A H4C3 H4C2
H4C1 H4C6 H4C5 H4C4 H4C12 H4C11 H4C9 H4C8 H4C15 CYP1A1 LRPAP1 H4C14 TNFSF18 H4C13 H4C16 DNAJB1 COLEC10 GPR176 RAD51 APOBEC3G SRI HBA1 DDX21 PLD2 H2BC7
H2BC4 PTPRA WDR76 RFTN1 PTPRU RARRES1 FGF19 MXD1 LGTN GPR4 KIR2DL3 NUMBL GSTP1 ZNF324 MBP MAP4K1 ABCC3 MAPKAPK2 AFP TLR1 NOS3 RMDN2 HDAC4 PDCD6IP CCL4
PNP AMER3 AP5M1 SPIB FGF2 ZBTB24 CAST ITGA2 ARHGDIA HBA2 RNLS CTSZ PDE4DIP PPP6C DFFB LONP1 PRDX5 NOMO1 IFIT1 IL4R CD3G HSPA6 MAPK1 SRRM1 NCF1C
ANK1 SERPINB6 B3GNT1 ADK HTRA2 RAG1 EIF4G1 CNR1 IRF3 GLO1 ESAM PPP5C MXD4 PPP3CC H1-2 FUT5 PAFAH1B1 PI3 VIPR2 PDCD1 S100A9 REXO4 PPP2CB DPH5 RIPK1
MMP11 FCER1G PDCD2 TNFRSF10A DNASE2 MLPH MRPL3 THYN1 CD200 ERBB2 TNFRSF6B CDK9 CRP UBN1 ZW10 CST9 UPP1 MEF2D SERPINF2 POLL PPP2CA CANX MAD1L1 KLRC1 FOSL1
BRIP1 XRCC2 SSU72 MFHAS1 PIM2 MX1 PPP1CB ITGA6 NCF1 PTGDS GHDC SAMHD1 PTGDR CD47 FAS ZNF304 DNM2 LAT CSNK2A1 ULBP3 C1QL3 OSM YIPF5 LGALS4 ITGB1
PREB ASCC3 AHCYL2 PPP3CB VPREB3 CEP164 VCL CD177 MAN2B2 REV1 HOXA10 COX5A CCL21 TNFRSF21 FKBP1A AK6 DDX10 LDHB POLA1 DAPK2 PPP2R3C YES1 DPP9 TRAF4 SLC7A11
WEE1 GSK3B HOXB2 RASGRP1 PBX1 LAIR1 VSIR CD226 DEFB105B TSSK3 SPACA3 ARHGEF2 CAMP EEF2 H2BC26 H2BC18 CASP4 H2BC9 H2BC5 CSH2 MTDH SNX19 MATR3 CENPE H2BC1
OR10A4 MOGS GADD45A UGCG MAPK11 CARD11 PTGS1 TAF8 PDE4B F10 RECQL EZR PLCD3 IFIT3 SMAD7 RETN ETNK2 TBX21 AP3M2 APRT CAB39L KMT2B CD300LF DCTD HSF1
NQO1 GH1 LIG4 KLF2 ABCC1 PARVG PPARA CD52 LITAF TRAF6 GNLY PLEK PPP4C MRAS PRKCH SLC41A2 BTG2 CSF1 NKAIN2 CISH MS4A6A EP300 VCP ZMYM4 CCL19
EVI2A PVR SERPINE1 MYDGF MLF1 CD99 TFPI2 MGAT4C CEP43 SHMT1 SMAD3 F2 PAK1 UCK1 KIF2C GAPVD1 UCKL1 DLL1 ATG5 TIAM1 ARHGEF4 NUF2 CES1 ID2 TMBIM4
ST6GAL2 CYBB PIKFYVE CSF3 ANG SCGB1D1 LAMC3 SH2D1A SRP72 IL9R AHCYL1 KIF22 IMPDH2 HEMGN DLX2 PIGL RAD21 CYB5B GNG7 MALT1 LY75 IGHV5-51 GPR15 HBZ S100A10
MAP3K14 GALNT12 CYCS TNXA TNXB SCD5 PEBP1 MST1R FCAMR TMEM176A SPRYD3 NCDN LTA4H UCK2 WDR48 AXIN1 DNAJB11 SIK2 DIS3 TCN2 VAV3 MS4A8 FOXN2 VPREB1 HIGD1A
RFXAP ITPR3 CXCL16 TSEN54 WIPF1 CAPN7 TMEM176B NDRG3 XRCC3 NSMCE2 C20orf144 WNT16 CETN3 LPXN SMYD3 FOXP1 TCIM ZNF7 SLC41A1 BATF POLE TNFSF14 PSIP1 SECTM1 FCRLB
FANCM CRTC2 KDM5C RASSF6 IKZF3 C4B FSCN3 PNMA1 SOX4 CEACAM3 MTHFS GMDS SCD MET ATP5F1E FSCN2 IL18R1 MAPKAP1 GPR137B SMC6 MYCL CCL1 ARHGEF28 NPB UBE2T
SMC5 POLD1 PNKP MUS81 ANAPC5 SPAST PTPN18 CDKN2B POLH PIGY MIR148B FANCI GAB2 MCM5 STAP2 MAGT1 POU2F1 PRODH KCNK10 CORO1C ID3 CYLD CORO1A AHI1 SENP3
UIMC1 PSMB4 RECQL5 TBCB CETN2 RAB27A CSH1 EHD4 ATRX EPHB2 HMBS AKAP17A ANKS1B QTRT1 AKAP13 ZFP36L2 ANKRD26 WASF2 PLD3 CCL27 APPL1 SORBS1 MYO5A POU2F2 CHST7
DCAF1 CDC5L TACC3 DNAH14 DNAH12 TNFAIP8 MPLKIP SSX1 MIR130B MSMB B3GNT3 FKBP1C AK2 PRSS1 TMPRSS15 TDP1 ECH1 TOPBP1 RETREG1 BOP1 USP17L2 DDX24 USP15 BCL10 TPPP
GPC2 IFT172 PLXNB3 BCCIP BAIAP2 SH3KBP1 TTBK2 USP1 SEPTIN9 DIDO1 S100A11 CDC7 MDFI DNAH5 TNPO3 TIA1 STAG3 RC3H1 PHGDH RIPK2 PLVAP PAICS ADCY8 DVL3 IFNA13
SRPK2 B3GALNT1 FREM1 CDKL5 NEK6 FZD6 APBB1IP SEL1L LIG1 FLOT2 HOXD4 FEN1 PRRC2A MINK1 MDK HSPA1B BTN3A1 PLAA ALX3 CDK18 FCSK DLEC1 ARHGAP44 EXOSC9 KANK1
NAPG KCNG1 VIPR1 S1PR4 SIGLEC10 ARHGEF1 HCLS1 SLC20A2 ART1 FMNL1 KIF3A DNAH9 RNPEP GPC6 KNTC1 TAF15 MYBBP1A SRSF3 PPIG BCL2L10 ELP3 CYP2B6 TRIM44 HLA-DPA1 DYNC1LI1
BLOC1S2 ITPR2 MIXL1 KNL1 KCP APOBEC2 SOCS6 PHYH CPQ CERS5 FABP9 RPL3 DYNC1H1 DOCK2 SLC5A8 PDE12 NUP155 KMT5B SLC17A5 EBNA1BP2 RANGAP1 TEC UBE2N MCPH1 CNTFR
RANBP1 P2RX3 ORC3 GTSE1 ZEB1 INCENP RANBP2 PRKD1 CNTLN KIF5B HOXC6 TFCP2 CDK5RAP2 LY6E TRIO CTTN DOCK5 PEX3 CPM NECTIN2 APC2 RAB23 CD274 KIFAP3 GHR
KIF11 PRMT5 SMUG1 PARP2 GCNT4 NFKBID KAT2A EIF2AK2 ATP6V0A2 GATM HLA-DMB ELK3 SP3 TAPBP ATF7 NMS GBX1 KPNA3 AKAP8 VASH2 REXO1L1P RBSN DICER1 RAB12 NUBPL
AIM2 CYB5R5 SALL4 MEOX2 ITIH4 ATN1 MIR223 CTBP2 ZFP36L1 PTGER4 HDAC11 CD28 POLK CLEC16A NAGA PIK3CA LYPLA2 SH2B3 ST3GAL4 TSN DAXX SDHB CYB5R4 POLI TIPE2
IL7R GOLIM4 S1PR2 GCNT1 ERO1A CYB5R1 HNRNPM AQR CYB5R2 IPO5 LYPLA1 NRG4 GCNT2 NME4 NME3 PSMB10 KIR2DL1 GJB4 STEAP3 ITSN1 NRL CTNNB1 SERPINA2 PRMT2 PPFIA3
RFX1 NEGR1 ART3 IGKV1D-42 ITM2A BANK1 AOC3 PAM16 ORAI1 CCNG2 NPAT H2BC6 H2BC10 EMP2 PFKFB4 SACS APBA1 PSMA1 SEPTIN1 ATP2C1 H2BC8 ASAP2 HSPA14 IL17RB MAX
NDUFC2 E2F4 GIPC2 FAF1 SUMO2 CD164 SLC44A2 SUDS3 PPFIA1 TTC8 KLHL27 ADH5 EBF1 TNFRSF13C SRPX2 GAB1 SFRP5 ADCY4 TYR ALLC MS4A3 ACVR1C IRAK1 HMGB3 UROD
CYGB ADCY7 MIR21 PNMA2 TXNL1 ST8SIA2 GRHL1 SIRT3 SSB ABL2 ADAM23 ASPA CXCR5 MMP26 ID1 ADCY5 NUMA1 APLF TCHH EEF1A1P6 TCF12 RPS6 ADCY1 ADCY9 XCR1
ADCY3 MIR98 PROK2 CCDC34 CLC WNT2 TRIB1 ST8SIA6 MGP LARS1 G0S2 CRK SFRP4 PPID KRT19 S1PR1 CAND2 CHST6 HAND1 ITGA3 CRADD SEPTIN4 ADCY10 MMUT CPD
SP6 PIGN HNF1A NGFR MMAB CDKN2C AKTIP ATF3 POMP ADAM22 PRSS3 IL22 GCGR CHST2 ADCY6 HSPA1A FOXM1 ID4 NFKBIE GET4 HOXB9 DTYMK GIT2 CYBA TAL1
BLMH SPAG5 CLCF1 ARF5 SNRPA LARGE2 DDR1 BANF1 CBX7 PIK3R1 MMP17 DOK1 CCNE2 FANCC GPC4 SPSB1 POMC PRIM1 IL22RA1 YWHAB SSPN HES1 MAP2K6 KCNAB2 RNF31
OAF NBAS NDUFA5 IGF2R FAT2 SOCS2 SECISBP2 TP53INP1 PIK3C3 TRIM5 MAML1 IGFBP3 SCARF1 PDZD2 MAP4K5 S100A6 AKAP9 PAOX IARS1 TNFSF12 PLXNA2 HAX1 SYCP1 CUL4A NUP153
LPP DVL2 TIMP4 DCXR XPNPEP1 MYO15A JDP2 ERCC4 DIAPH3 ELOC CYSLTR1 CAMK4 GANAB MTO1 IRF5 DDX47 UBD KLK2 TUBE1 SYTL4 SAMSN1 TRIB3 AMPH RPLP0 ACVR1B
SMURF2 EML4 SIVA1 ST3GAL3 ZMYND10 SFTPA2 GRAP2 WNT9B MYO10 TGOLN2 ATL1 NUTF2 RHOD DDR2 AFM PLK2 IFITM3 GADD45B BRCA1 CHD1L EXO1 APCS ROM1 BUB3 CXCR6
CPSF4 BRD4 MCM6 WRN CHN2 DCTN2 TCL1A BMAL2 LAG3 CFTR HSD17B10 MIRLET7B LMO2 SERPINA1 HLA-F HCG4P11 UCHL3 HRK CD151
